# cfa-miR-138a

Organism: Canis lupus familiaris
Source: miRDB v6.0
Method: targets predicted by MirTarget, scored from 50 to 100; a score above 80 is most likely real

Predicted targets, score 80 to 90 (54):
SLC35F1 PSD PPARD GASK1B TSR1 JOSD1 DTX4 ILDR2 SLC6A11 RHBDD1 GNG2 NEUROD1 EZH2 LOC100686358 ANKRD54 ZNF444 RMND5A KDELR2 RELN PDIK1L PDE7B GSTCD CNOT8 KBTBD4 RIMS2
ANKRD1 FOXP4 ZNF275 KLF11 VSTM2L LSM14A TMTC4 C32H4orf54 DDX31 RAB38 ILF3 NSMF TRAM1 UNC5A VEZF1 ELOF1 KRTAP13-2 NPPC DESI2 ZFP36L2 SH2B3 ZNF148 MTCL2 KCNJ4 ATP11C
S1PR2 TMEM198 RARA PRRT4

Predicted targets, score 90 to 100 (17):
- TMOD2 (tropomodulin 2)
- LZTS3 (leucine zipper tumor suppressor family member 3)
- ANK1 (ankyrin 1)
- DHDDS (dehydrodolichyl diphosphate synthase subunit)
- GTPBP1 (GTP binding protein 1)
- RNF222 (ring finger protein 222)
- CLVS1 (clavesin 1)
- MTF2 (metal response element binding transcription factor 2)
- CLN5 (CLN5 intracellular trafficking protein)
- HK1 (hexokinase 1)
- ZNF385A (zinc finger protein 385A)
- LMAN1 (lectin, mannose binding 1)
- THRB (thyroid hormone receptor beta)
- KDM5D (lysine (K)-specific demethylase 5D)
- HDAC10 (histone deacetylase 10)
- KMT5B (lysine methyltransferase 5B)
- RELA (RELA proto-oncogene, NF-kB subunit)

Transcript models since retired from RefSeq, score 80 or more (142):
XM_014120049, XM_014118572, XM_014118569, XM_014115219, XM_014118559, XM_538557, XM_005621010, XM_014111098, XM_003638770, XM_005627769, XM_014116975, XM_845041, XM_014115221, XM_005637665, XM_545140, XM_849744, XM_014121158, XM_014122151, XM_005627853, XM_005632416, XM_005639587, XM_014108543, XM_014120054, XM_005620883, XM_005635761,
XM_014116681, XM_005625872, XM_014116974, XM_014120050, XM_014111094, XM_014120058, XM_005618655, XM_014118573, XM_005642434, XM_014114518, XM_005635763, XM_005628673, XM_531734, XM_014116976, XM_014121159, XM_014119128, XM_014111095, XM_005616760, XM_005630115, XM_014107230, XM_003639218, XM_014120059, XM_005636741, XM_541839, XM_014122152,
XM_014118563, XM_005624338, XM_005627859, XM_005641994, XM_014121941, XM_014120053, XM_545481, XM_014118897, XM_005624759, XM_014118567, XM_005636806, XM_005629512, XM_005620029, XM_014117111, XM_005624339, XM_005625873, XM_014114761, XM_014116973, XM_014116684, XM_005636740, XM_014108545, XM_014114432, XM_014107231, XM_005627846, XM_014116977,
XM_014120060, XM_014108542, XM_014118561, XM_014115223, XM_014109166, XM_014115688, XM_005629419, XM_005624336, XM_014118574, XM_014115220, XM_848224, XM_005628690, XM_005621914, XM_014109920, XM_014112998, XM_014111096, XM_014120056, XM_014121126, XM_005641885, XM_014116683, XM_014118568, XM_539700, XM_014111097, XM_014118562, XM_540336,
XM_014120055, XM_014121942, XM_014115217, XM_014106957, XM_005622602, XM_014118558, XM_014120051, XM_014116980, XM_846431, XM_014117258, XM_005620030, XM_539997, XM_014108544, XM_014118570, XM_539497, XM_014118564, XM_005628691, XM_005627848, XM_014108546, XM_014118571, XM_014112997, XM_005624337, XM_014118566, XM_014117962, XM_005618657,
XM_005627854, XM_014122154, XM_005621915, XM_005628692, XM_014118560, XM_014117261, XM_014120759, XM_005637664, XM_014122150, XM_014120052, XM_538813, XM_014120057, XM_014121127, XM_014115222, XM_005635765, XM_005625880, XM_014115218
